GOCC_COPI_COATED_VESICLE_MEMBRANE
Homo sapiens, MSigDB 2026.2.Hs, GO cellular component

COPI-coated vesicle membrane

Exact source: GO:0030663

Members (18):
- ARCN1 (archain 1 coat protein complex I subunit delta)
- COPA (coat protein complex I subunit alpha)
- COPB1 (coat protein complex I subunit beta 1)
- COPB2 (coat protein complex I subunit beta 2)
- COPE (coat protein complex I subunit epsilon)
- COPG1 (coat protein complex I subunit gamma 1)
- COPG2 (coat protein complex I subunit gamma 2)
- COPZ1 (coat protein complex I subunit zeta 1)
- COPZ2 (coat protein complex I subunit zeta 2)
- DIPK2A (divergent protein kinase domain 2A)
- KDELR1 (KDEL endoplasmic reticulum protein retention receptor 1)
- KDELR2 (KDEL endoplasmic reticulum protein retention receptor 2)
- KDELR3 (KDEL endoplasmic reticulum protein retention receptor 3)
- SCYL1 (SCY1 like pseudokinase 1)
- TMED2 (transmembrane p24 trafficking protein 2)
- TMED3 (transmembrane p24 trafficking protein 3)
- TMED7 (transmembrane p24 trafficking protein 7)
- VMA12 (vacuolar ATPase assembly factor VMA12)
